Organism: Mus musculus
Source: miEAA, GO Annotations indirect mature

microRNAs (16):
mmu-miR-1192 mmu-miR-1195 mmu-miR-1199-5p mmu-miR-124-3p mmu-miR-146b-5p mmu-miR-1896 mmu-miR-191-5p mmu-miR-216b-5p mmu-miR-3089-5p mmu-miR-30e-5p mmu-miR-324-3p mmu-miR-495-3p mmu-miR-5135 mmu-miR-694 mmu-miR-706 mmu-miR-804

microRNA set: cellular response to dsRNA (GO:0071359)
